Therapeutic Target Database, patented-recorded target

Drugs by highest clinical status
Patented: US8772478, 5 (inhibitor); US8772478, 3 (inhibitor); US8772478, 1 (inhibitor); US8772478, 2 (inhibitor)
Investigative: IK-862 (inhibitor); Alpha-D-Mannose (inhibitor)

Function: Membrane-anchored protein structurally related to snake venom disintegrins. Invovled in a variety of biological processes involving cell-cell and cell-matrix interactions, including fertilization, muscle development, and neurogenesis.
EC number: EC 3.4.24.-
Class: Peptidase
Synonyms: UNQ873/PRO1891; Disintegrin and metalloproteinase domain-containing protein 33; C20orf153; ADAM 33
Gene: ADAM33
Target: ADAM metallopeptidase 33 (ADAM33)
